# HNF4G (hepatocyte nuclear factor 4 gamma)

Organism: Homo sapiens
Source: ChEA3 tissue library, adipose
Content: genes co-expressed with the factor in samples of this tissue

Co-expressed genes (300):
SLC30A8, CRYBA2, MNX1, FOXA3, GOLT1A, ALDOB, KIF12, IL22RA1, PNLIP, BHLHA15, KIRREL2, CFTR, CTRC, CLDN10, SPINK1, SST, PNLIPRP1, RBPJL, TMPRSS2, RP11-331F4.4, CELA2A, SERPINA4, SLC39A5, GCG, PRSS2,
CELA3B, GNMT, CLPS, REG1A, GP2, REG1CP, CTRB2, PRSS1, REG1B, INS, CD24, PNLIPRP2, KLK1, CELA3A, CTRB1, REG3G, PRSS3P2, PLA2G1B, SYCN, CUZD1, AMY2A, SERPINI2, AQP12B, AQP12A, CELP,
CEL, CELA2B, GJB1, BICDL2, CPA1, OLFM4, CPA2, VTCN1, GUCA1C, IAPP, PTF1A, PDIA2, AKR7A3, AQP8, PRSS3P5, SLC30A2, CPB1, GLS2, HPN, OVOL2, SERPINA3, TMEM125, NR0B2, PPY, LEFTY1,
GSTA2, FGL1, BSPRY, CHGA, FAAH2, PRR15L, G6PC2, GATM, CASR, RAP1GAP, KCNK16, DPEP1, AMBP, BRSK2, PRSS3P1, SLC35F3, CRB3, TRPV6, SFRP5, CLDN4, NKX6-1, KCNJ16, CTRL, CAMSAP3, TMED11P,
CLDN3, RP11-709P2.1, MFSD6L, HGD, RP11-407N17.3, FAM3B, CFC1, EPCAM, RP11-569D9.5, TMEM52, SERPINA6, KDF1, CHGB, PROM1, PRSS16, NRTN, ALB, LARGE2, TACSTD2, SLC43A1, SCML2P1, AC068831.17, SCGB2A1, RP11-468N14.5, CHRM3,
ERICH5, LLGL2, FXYD2, MYLK2, PRSS8, RORC, NPHS1, ELMO3, ANKRD22, SMIM22, ACY3, KRTCAP3, ELF3, GC, RHOV, PRODH2, VGF, ERO1B, SPINT1, ITIH4, HABP2, TMED6, CBLC, RAB25, RP11-680E19.2,
WNK2, ARHGDIG, PAIP2B, PCSK1N, TECPR1, AP1M2, REG3A, GATA4, CCNO, TM4SF4, FGFR3, REG4, EGF, AC243734.1, SPSB4, MAT1A, TPRN, CTNND2, EPO, HNF1A, F11, CDX2, PKHD1, SYT6, NPM2,
GRB7, KIF1A, RBP1, ABCC8, DERL3, LAD1, UNC5CL, KCNJ11, SHISAL2B, RFX6, TRIM50, CDH1, ENTREP2, GGT6, XBP1, ELAPOR1, IMPA2, CLDN7, ESRP2, ERP27, UGT2B15, RP11-407P18.1, TTR, RP11-206P5.2, C1orf210,
KRT8, GPRIN2, COMTD1, PGGHG, SPTBN2, RIPK4, HEYL, PDX1, ARSL, CAMK2N2, ESRP1, TMC4, NEURL3, RNF186, SCTR, INSM1, CHMP4C, ZNF98, SHC2, FA2H, CLPSL2, SERPINB1, FAM174B, EHF, HTR3A,
CXCL17, HEPACAM2, NRG4, KSR1, CNKSR1, BNIP5, A1CF, EDN3, RBBP8NL, LSR, C10orf120, C1orf116, MT1H, SDHDP1, DEFB1, CHDH, SYTL1, ZNF710, ILDR1, RP11-40A7.2, RP5-1187M17.10, CEACAM6, CCDC187, INAVA, FFAR1,
HOMER2, SLC44A3, SEMA4B, RAB17, PCP2, KCNK5, PGBD5, MT1G, FBXO2, SLC4A4, RHOXF1P1, CELF3, TBC1D30, CCDC110, RASSF7, ERN1, SUSD4, RP4-809F18.1, NHSL3, NSUN7, PRSS3, ENKD1, TNK1, RHOXF1P3, ANO9,
SOWAHB, SERPINA5, TMEM70, FOXA2, DDIT4, DLG3, SLC38A8, UGT2A3, PLPP5, SLC38A5, HOOK1, PLXNA2, NPY, RP11-420K14.2, SLC8A2, TC2N, BEX5, P2RX1, PRSS22, SYBU, RNF43, TMEM163, CCDC198, PDCD4, HID1
